Myeloblastic leukemia
Homo sapiens, DisGeNET, all sources

UMLS: C2242826
Class: Neoplastic Process

Score below 0.1, mostly text-mined (22):
- CSF2 (colony stimulating factor 2)
- CD38 (CD38 molecule)
- MCL1 (MCL1 apoptosis regulator, BCL2 family member)
- TNF (tumor necrosis factor)
- AHR (aryl hydrocarbon receptor)
- RUNX1 (RUNX family transcription factor 1)
- RUNX1T1 (RUNX1 partner transcriptional co-repressor 1)
- CCND3 (cyclin D3)
- CDC25A (cell division cycle 25A)
- CYBB (cytochrome b-245 beta chain)
- DHFR (dihydrofolate reductase)
- IFNA14 (interferon alpha 14)
- IGF1 (insulin like growth factor 1)
- KMT2A (lysine methyltransferase 2A)
- MYB (MYB proto-oncogene, transcription factor)
- NOTCH1 (notch receptor 1)
- MAPK1 (mitogen-activated protein kinase 1)
- HRX (Hyperreflexia)
- ADIPOQ (adiponectin, C1Q and collagen domain containing)
- CEBPZ (CCAAT enhancer binding protein zeta)
- NCF1 (neutrophil cytosolic factor 1)
- ALL1 (Leukemia, acute lymphocytic, susceptibility to, 1)
